Cell type: Mature oligodendrocyte, Brain
Species: Homo sapiens
Database: CellMarker 2.0
Papers: Developmental trajectory of oligodendrocyte progenitor cells in the human brain revealed by single cell RNA sequencing. Glia 2020 (PMID 31958186)
Tissue: Brain
Condition: normal

Marker genes (5):
- CNP (2',3'-cyclic nucleotide 3' phosphodiesterase): experiment (PMID 31958186)
- MAG (myelin associated glycoprotein): experiment (PMID 31958186)
- MBP (myelin basic protein): experiment (PMID 31958186)
- MOG (myelin oligodendrocyte glycoprotein): experiment (PMID 31958186)
- PLP1 (proteolipid protein 1): experiment (PMID 31958186)
